# Charcot-Marie-Tooth disease type 4G

Organism: Homo sapiens
Source: GenCC gene-disease validity submissions

Genes (1):
- HK1 (hexokinase 1): limited (autosomal recessive, Ambry Genetics); supportive (autosomal recessive, Orphanet) PMID:19536174; strong (autosomal recessive, PanelApp Australia) PMID:7655856 PMID:12393545

Identifier: MONDO:0011534
